Bone Marrow-L2-Precursor B
Homo sapiens, Enrichr library Azimuth 2023

Set type: marker genes of a cell type
Resource: https://azimuth.hubmapconsortium.org/

Genes (9):
DEPP1 CYGB LCN6 RAG1 HMHB1 AKAP12 SLC8A1-AS1 ARPP21 RAG2
